DOXAZOSIN
Homo sapiens, Probes & Drugs

Targets (50):
- HTR2B (5-hydroxytryptamine receptor 2B): biochemical pActivity 6.36; cellular pActivity 6.43
- ADRA2C (adrenoceptor alpha 2C): biochemical pActivity 6.51
- MEN1 (menin 1): biochemical pActivity 4.5
- CHRM2 (cholinergic receptor muscarinic 2): biochemical pActivity 5.1
- TACR1 (tachykinin receptor 1): biochemical pActivity 5.09
- ADRA1B (adrenoceptor alpha 1B): antagonist; biochemical pActivity 8.8; cellular pActivity 9.14
- SLC6A4 (solute carrier family 6 member 4): biochemical pActivity 4.9; cellular pActivity 5.7
- MAPT (microtubule associated protein tau): biochemical pActivity 4.9
- MMP1 (matrix metallopeptidase 1): biochemical pActivity 5.24
- TBXA2R (thromboxane A2 receptor): cellular pActivity 4.77
- GLA (galactosidase alpha): biochemical pActivity 4.38
- RORC (RAR related orphan receptor C): biochemical pActivity 4.9
- PTPN11 (protein tyrosine phosphatase non-receptor type 11): biochemical pActivity 4.45
- HTR4 (5-hydroxytryptamine receptor 4): biochemical pActivity 6.51
- POLB (DNA polymerase beta): biochemical pActivity 4.05
- HPGD (15-hydroxyprostaglandin dehydrogenase): biochemical pActivity 4.6
- SLC6A3 (solute carrier family 6 member 3): biochemical pActivity 6.49; cellular pActivity 6.78
- KMT2A (lysine methyltransferase 2A): biochemical pActivity 4.5
- HTR2C (5-hydroxytryptamine receptor 2C): biochemical pActivity 6.03; cellular pActivity 6.4
- GAA (alpha glucosidase): biochemical pActivity 4.4
- MTOR (mechanistic target of rapamycin kinase): cellular pActivity 4.76
- KDM4E (lysine demethylase 4E): biochemical pActivity 4.65
- OPRM1 (opioid receptor mu 1): biochemical pActivity 5.33
- ADRA1D (adrenoceptor alpha 1D): antagonist; biochemical pActivity 8.7; cellular pActivity 8.93
- GMNN (geminin DNA replication inhibitor): biochemical pActivity 4.8
- PMP22 (peripheral myelin protein 22): biochemical pActivity 4.57
- HRH2 (histamine receptor H2): biochemical pActivity 5.63
- ADRA2A (adrenoceptor alpha 2A): biochemical pActivity 5.75; cellular pActivity 4.85
- DRD1 (dopamine receptor D1): biochemical pActivity 5.34
- FFP: biochemical pActivity 4.25
- HTR1A (5-hydroxytryptamine receptor 1A): biochemical pActivity 5.0; cellular pActivity 4.75
- ALDH1A1 (aldehyde dehydrogenase 1 family member A1): biochemical pActivity 4.55
- ADRA1A (adrenoceptor alpha 1A): antagonist; biochemical pActivity 8.2; drug target
- OPRK1 (opioid receptor kappa 1): biochemical pActivity 5.49
- LMNA (lamin A/C): biochemical pActivity 4.9
- ABCB11 (ATP binding cassette subfamily B member 11): cellular pActivity 4.35
- HTR2A (5-hydroxytryptamine receptor 2A): biochemical pActivity 5.58; cellular pActivity 4.64
- HLA-A (major histocompatibility complex, class I, A): biochemical pActivity 4.8
- FTL (ferritin light chain): biochemical pActivity 4.9
- KCNH2 (potassium voltage-gated channel subfamily H member 2): biochemical pActivity 6.16; cellular pActivity 5.7
- ADRA2B (adrenoceptor alpha 2B): biochemical pActivity 5.27
- PDE4D (phosphodiesterase 4D): biochemical pActivity 4.85
- ADRB2 (adrenoceptor beta 2): biochemical pActivity 5.17; cellular pActivity 5.64
- CHRM1 (cholinergic receptor muscarinic 1): biochemical pActivity 4.77; cellular pActivity 5.01
- BLM (BLM RecQ like helicase): biochemical pActivity 4.4
- KCNH7 (potassium voltage-gated channel subfamily H member 7): inhibitor
- ADRB3 (adrenoceptor beta 3): biochemical pActivity 4.81
- SLC6A2 (solute carrier family 6 member 2): biochemical pActivity 5.2
- KCNH6 (potassium voltage-gated channel subfamily H member 6): inhibitor
- ABCC4 (ATP binding cassette subfamily C member 4 (PEL blood group)): cellular pActivity 5.1
